Organism: Mus musculus
Source: Mouse Genome Informatics, Mammalian Phenotype annotations of single-gene genotypes

Genes whose perturbation gives this phenotype (1):
- Itgb2 (integrin beta 2): Itgb2<m3Btlr>/Itgb2<m3Btlr>

Further genes annotated to more specific terms (37):
Rab27a Tox Inpp5d Chrm1 1700016L21Rik Lck Pnp Elf4 Batf3 Unc13d Tnfsf14 Gzma Tapbp Cd3g Serpinb9 Lyst Pnliprp2 Fasl Mbtps1 Xcl1 Prf1 Gzmb Il6 Itgal Cd226
Stx11 Cd7 Cimap2 Pik3cg Il2 Rel Stat1 Rabggta Psme2 Ptprc Il21r Tap1

Phenotype: abnormal cytotoxic T cell cytolysis
altered ability of cytotoxic T cells to induce pathological breakdown of target cells by the destruction of their outer membrane
Identifier: MP:0013280
Parent terms: is a abnormal cytotoxic T cell physiology
Child terms with annotated genes: decreased cytotoxic T cell cytolysis (37); increased cytotoxic T cell cytolysis (1)
